# MYB67 (AT3G12720) (part 2 of 5)

Organism: Arabidopsis thaliana
Source: AGRIS AtRegNet

DAP-seq targets, PMID 27203113, continued:
AT3G24640, PAP22, AT1G14190, AT5G56220, GSH2, iqd32, DSS1(I), AT1G24733, LrgB, GH9B5, AT5G66005, SIM, AT5G56530, AT3G58900, GGH1, HSL1, AT5G63200, AT1G67910, PUP8, AT2G26695, AT5G64341, ICU2, AT2G35220, AT5G42430, NOI,
AT4G34920, AT1G64610, AT2G28755, AT1G06265, APG5, AT1G61710, CLE5, AT1G30760, CB5LP, FLA20, AT5G10660, RAP74, SP1L3, AT5G60930, GlcNAc1pUT2, TFIIB, AT1G14910, AT3G63445, MRL7-L, DREB26, AT3G07820, ACT12, AT5G24490, SFH3, XBAT31,
AT3G22000, RUG1, AT4G15460, ZIP6, AT1G32120, AILP1, MIR398c, AT5G54240, AT3G09385, AT1G48400, AT1G31780, AT5G41640, AT3G46260, AT4G28025, AT3G14960, AT5G59740, AGP21, AT1G63060, UGT84A2, BRD4, TRM22, PnsL4, AT1G71300, AT4G22470, AT1G70360,
AT3G60760, AT1G31990, AT2G43800, PRP4, SRO2, CYP78A8, AT2G16760, AT5G35608, AT5G40340, PPOX, AT1G61200, GLN1;5, AT2G05970, ALDH22A1, AT4G17740, AT3G04320, AT1G08050, AGL46, AT1G13370, ZFP6, AT3G30310, AT5G47710, AT2G46995, AT4G02110, IQD18,
OPR3, SUVH4, AT2G40995, PAP8, VAMP714, AT1G26410, PUP16, AT4G06572, AT2G35850, AT1G57620, CYP705A13, AT4G32420, NUDT18, AT1G49490, iqd15, AT3G51990, AT5G56900, EMB2756, WRKY4, GAUT13, PRPS20, ARF3, AT1G50020, AT4G17430, AT3G50320,
AT3G13950, AT1G02136, DEG2, ZCW7, CYP86A4, AT4G15720, AT3G32340, XIA, RALFL32, SCA3, HSP93-III, THY-1, GulLO3, bHLH11, AT5G28465, AT5G58830, ATMDAR2, AT5G19100, AT4G15120, AT2G22610, ALDH2C4, AT5G50115, AT5G27037, PAO4, CYP78A5,
AT2G44360, AT3G14360, DOX1, AT3G52500, AT4G12915, AT4G10520, AT4G11270, TH8, AT2G03510, AT3G05440, AT1G68650, AT4G12210, AT4G11450, MEE27, AT2G19260, MMT, AT1G32250, AT3G45740, AT2G19100, mtHsc70-1, GSTT2, AT4G28380, AT2G31290, SUS5, AT1G55070,
AT4G03440, AT1G01890, AT2G45870, AT4G02120, J20, AT1G55535, AT5G39380, SUB, AT1G09600, ADF5, UMAMIT19, AT5G57120, PP2-B15, LCV3, AT3G02065, AT4G12220, AT1G09320, AtATG18a, AT3G54363, AT1G43030, SSL1, GYRB2, POLGAMMA1, GAPC2, DA1,
AT1G19230, AT1G02575, AT1G02740, XBAT35, LAP6, AT5G12410, AT5G42220, CEF, AT4G13955, CRL2, NF-YA5, AT1G36940, AT2G17920, PP2AA2, AT5G56670, AT2G23900, MIR395d, G2484-1, AT5G55460, AT2G05753, LOX5, PAP16, AT3G13680, LUP5, AGL80,
AT4G15810, AT3G18430, UMAMIT21, AT4G19930, AT5G45190, AT4G16720, AT1G80750, SYP42, AT1G80540, AT4G06480, AT3G30345, SUVH6, AT5G08560, AT3G17370, AT5G36937, AT4G17210, DWA1, AT2G22320, ADR1-L2, AT4G04680, AT5G40000, AT5G49110, AT1G47900, RIP5, AT5G42092,
AT1G33440, AT2G33550, AT2G39855, AT1G69828, AT5G49430, AT3G25790, AT1G22440, AT5G51280, AT3G07200, AT5G36210, AT5G26360, SAMC2, BBD1, CYP82C2, AT1G70250, GLOX1, TXND9, SCPL51, AT3G24230, AtIPCS2, PDH-E1 BETA, SNL6, AT1G32337, AT3G61490, AT3G44980,
SYP132, AT4G03480, AT5G35930, AT5G19570, DGD2, SPS2, AT3G48770, NRPB5, ABIL2, AT2G20362, MEE56, AT5G36930, AT1G56233, CYP705A22, MAKR3, AT5G52882, AT2G21350, ADT1, PME61, AT2G27160, AT5G03775, AT4G18823, SKP1, AT1G12500, AT1G43860,
RLK902, AT2G13850, AFH14, AT2G44200, AT2G18820, AT4G05073, ENODL4, AT1G60400, SKIP3, AT2G47485, AT5G61550, AT5G25750, iqd2, RLP16, AT2G19796, AT4G11175, AT1G02040, SK6, SEN1, SEX1, AT5G16460, UGT78D3, AT3G44765, PFD1, HTA12,
CYP76C6, AT3G27050, AT3G50430, AT3G27090, PMAT2, SRF6, AT4G09840, YUC2, AT2G40400, AT1G29720, RLP5, AT5G12010, HB22, AT1G66460, SCPL34, AT5G35960, AT4G37620, AT2G36560, AT4G39230, AT1G05150, AGL26, AT5G51890, SUVH5, AT4G16090, CHX26,
WRKY27, AT1G09500, AT3G54980, AT4G24610, CYP79B2, IDD2, AT5G53820, AT4G00225, RPA70C, MIF1, NF-YB5, AT5G17390, ECB2, AT1G62978, AT5G13470, AT2G39980, WRKY65, AT2G20230, AT5G29028, AT5G01650, AT4G12900, BZIP49, TCP5, AT4G28310, CYCB2;4,
AT1G75510, AT5G19840, AT2G42030, RALFL20, AT4G26980, MCT1, AT5G58450, AT1G10610, AT4G19800, AT1G32530, AT3G12880, AT1G30320, AT2G14700, AT1G30960, AT3G32465, RFC3, PAH2, AT3G45760, PKR2, QRT3, GYRA, AT1G51210, Z-ISO, AT1G72290, AT3G07090,
AT1G75160, AT3G49140, PWP2, AT2G40770, AT5G33200, AT4G37130, ORP4C, PPC4, AT5G47060, AT5G53240, AT5G52901, AT3G26960, MSRB6, AT3G31980, MSI3, AT5G27650, AT2G18917, SAMC1, AT1G16040, AT1G28630, AT1G67310, AT3G04960, AT1G21651, AT3G22100, AT2G33440,
AT5G09720, DES1, AT5G58570, AT1G68360, OCT1, AT3G06335, AT5G59170, AT4G14190, MYB3R-5, AT1G63550, KAT5, HMG1, XTH32, AT4G23760, AT3G60700, AT3G03240, AT5G03010, PRORP2, PDH-E1 ALPHA, OTS2, AT3G24480, AT3G12965, DFL2, TADA, BGLU27,
WOX13, ARR3, AT4G05170, AT5G20880, IQD24, AT1G11770, AT1G11070, DEG14, OCT4, EMB3113, AT3G48020, PR5K, AT2G48030, ABCB4, GC1, AT3G48115, G1, AT5G13500, UBQ10, AT3G18235, CAT3, AFR, AT4G13860, AT2G27090, AT5G47610,
AT2G24761, CLPB4, GH9B17, PLA2A, EMB1144, AT1G36150, CHB3, POLGAMMA2, FAR1, AT5G19120, AT1G47940, AT1G71691, AT1G26300, AT5G57250, REP, AT1G61050, GLX2-1, AT1G16489, AT5G44170, AT1G67280, AT3G23460, ARA7, AT1G30430, AT4G17560, AT1G67130,
LEA, AT4G35263, AT3G02070, AT5G43822, ACLB-2, LIF2, TPS14, TBL1, SCD1, AT3G22540, AT3G54450, AT1G32650, AT1G66310, AT2G06560, TUA5, AT3G28550, PDIL1-3, CSLA07, AT2G42310, AT3G42700, AT3G15770, AT1G29270, AT3G25410, AT5G38600, AT4G26480,
AT1G34160, AT3G24506, LHCB2.2, AT4G06614, AT4G01210, ROPGEF4, AT1G54610, ACHT5, IAR4, ATG18D, AT1G45015, ABC4, AT5G55600, AT3G12970, FLA2, TRXF1, AT2G28120, LHB1B2, AT3G17715, RFC2, PUP1, AT2G39795, RBL14, AT3G54100, AT1G72490,
AT1G66510, PTI1-4, AT2G04910, PDE340, AT2G19780, AT2G43310, PUX4, RLK, AT4G29970, GONST4, AT3G03360, AT1G76210, iqd9, AT4G06565, SAB, CHR38, AT1G54050, GEA6, MEE23, ABCB22, AT5G65120, NIC2, AT2G14110, AT4G21360, AT5G41660,
AtCaN2, NUDT9, AT1G23720, PME1, UNE12, TRANS11, DUF 10, AFB2, AT3G44850, GH9B18, AT5G60570, ERL2, AT2G03460, EMF1, AT3G12710, BTI3, AT4G32285, AT2G11522, AGL77, AT4G19730, PRMT7, EXPA14, LBD42, AT2G43255, AT5G43175,
AT1G63740, WHY3, FdC1, AT5G41100, HB-1, LCR44, AT3G24670, AT5G44350, AT5G38020, PATL1, TUB3, AT3G24535, ATH13, RPN8A, AT5G14530, CLE1, AT4G14165, AT5G42610, AT3G11500, AT4G12710, AT3G43573, AT5G60070, AT4G04313, AT1G44830, AT5G51380,
AT5G49840, MYB96, AT5G21940, DSK2, ABCB2, ADG1, CHX15, GPX8, PIMT1, ACO2, AT5G57230, AT4G08945, AT3G49050, PPD6, AT2G02430, AT3G27500, AT5G13845, AT3G23450, AT1G35780, AT1G04720, AT4G05497, AT3G33169, AT2G35880, AT5G46460, CIPK5,
ARCK1, HK2, AT4G10690, AT3G46470, CM1, OEP37, ICK6, AT3G48390, MPK10, AT5G22840, AT1G20310, AT3G10915, GFAT, FD, CYSD2, AGC1.7, AT2G47410, GA20OX2, LysoPL2, NAC6, AT3G27420, NTRB, MES6, AT3G07250, ROF1,
AT5G12300, AT5G59480, AT3G54150, AT1G47465, AT1G01830, AT3G43520, AT4G14720, AT4G01280, AT2G36650, SNG1, BLH6, AT1G28327, SIAR1, AT2G43590, AT5G44470, CSLD6, EIF2, AT4G27020, AT4G17520, DGK5, AT1G35405, AT3G50130, AT5G03870, AT5G50011, PRMT6,
AT1G22860, AT5G24080, AT4G12423, ERF7, AT3G43450, RDR1, CEP3, AT3G49890, AT5G01760, AT4G08210, FBS2, AT2G45230, AT5G11090, AT3G58140, APY1, AT5G19760, BBX10, PDS1, FBR12, AGP30, AT1G21475, AT1G11670, AT3G26590, DRP5A, CHL,
AACT1, AT3G47040, AT1G77800, APC1, JAZ1, AT3G17920, BZS1, AT1G62310, AMT1;4, LBD20, AAE13, CHX2, AT1G68960, AT2G04300, AT2G05800, NADK1, AT3G06320, AT5G20885, AT4G04315, AT3G04750, AT5G06060, MYB52, AT2G02795, AT3G57460, AT1G17080,
AT2G14520, AT4G28300, MBR2, PANK1, AT5G15670, AT1G01800, AT1G53440, AT2G31080, AT2G39710, AT3G23570, CRK24, AT4G32378, EDA36, XTH30, AT2G31370, AT5G07810, HMT2, AT3G21470, DML1, INO80, AT5G49090, AT1G77940, AT1G67600, AGP16, CIP111,
AT5G38350, AT4G14380, AT1G05330, NAF1, MRH2, AT3G52960, HESO1, AT1G48340, PSAO, TTA2, HSFB2A, SAUR15, LBD10, AT3G43825, NRT1.1, AT4G02910, AT5G36980, AT2G18370, GSNAP, AT3G18900, SDF2, AT1G65810, AT5G44760, AT3G25750, AT2G47360,
ST4B, AT5G20500, AT2G31670, AT1G32890, UMAMIT22, AT5G03905, AT2G15060, AT5G52750, AT2G31860, AT3G54930, CAS1, AT4G20840, AT3G43540, AT3G19800, SCPL43, AT3G47295, AT1G23965, emb1997, AGP9, AT1G74910, AT3G03855, AT5G38810, LAC16, AT1G63720, AT3G26750,
AT2G16530, FLA13, NSP5, AT2G17280, AT1G70420, ANAC087, AT3G55940, AT3G62310, AT2G16460, AT2G40910, AT1G47670, CRR41, SPH1, AT1G63470, KT2/3, AT2G42700, AT4G16070, IOS1, ALY3, LDL1, AT1G55964, AT3G15040, AT2G33010, MIRO1, MEB1,
AGO1, SLY2, APR1, AT3G54940, AT2G18162, AT3G03150, REM22, AT4G36080, AT2G37500, AT5G46850, AT4G17260, AT5G39220, AT1G07710, AT3G19080, RUP2, AT5G42265, BFT, CUC3, AT4G33770, AT1G21470, AT1G26370, AT1G30580, AT4G19530, AT3G45830, SCRL17,
NRT2.2, UGT75B2, SUFE2, AT5G59105, AT1G77600, DOF4.7, AT1G22420, AT3G15710, AT1G24110, CIPK2, AT1G72010, AT5G20190, AT1G69760, AT3G42970, AT1G71360, AT4G05250, AT4G13360, AT1G49730, AT5G03130, CYCD7;1, UAP56a, AT5G13590, ABCB9, AT3G29787, DAR6,
AT3G18210, AT3G04715, AT1G65120, AT1G56690, AT4G03000, AT1G20270, AT4G39985, AT4G10790, TT5, SRC2, AT5G07685, AT1G73760, AT2G07550, AT4G22490, EMB2820, AT1G26720, AT1G19370, AT2G24620, AT5G40880, AT1G73350, BBX26, ENODL14, AT3G57170, AT1G18720, AHP3,
AT1G23680, AT1G08800, AT1G56140, AT4G28290, ENOC, AT3G30335, AT2G18770, AT3G46540, ARAD2, AT1G48195, AT4G08093, AT2G38780, U1.5, AT2G18850, AT1G72210, AT5G37540, AT2G34670, BGAL1, AT4G34880, SERK2, AT1G68110, AT1G72730, OBP2, AT4G14470, TBL18,
AT5G55720, AT5G57340, AT1G24575, AT2G06045, TUB9, ETFQO, AT1G42470, AT2G42388, BETA-OHASE 1, AT2G14900, AT5G44720, AT2G14850, AT3G19970, AT3G17800, LAX3, AT3G62580, GAMMA CAL1, AT5G48655, PIP2;5, AT1G23030, BUG22, AT5G66950, AT5G14700, POK1, AT1G69340,
ATE1, AT1G17640, UGT85A7, ACD5, AT1G31370, AT3G62730, FLN1, AT5G19500, AT1G03960, AT4G14342, AT4G26940, AT3G27640, AT4G17620, AT5G12460, AT1G20220, AT4G31140, AT2G05490, AT5G54910, AT1G69325, AT1G30180, LIG1, AT4G24100, SQP1, AT5G05650, AT1G21000,
AT3G43290, SMT3, AT4G23440, JAZ8, PRAF1, AT1G74640, AT4G13200, AT5G50012, VIM5, AT5G19090, AT5G45320, ERF8, AT4G30230, AT2G07788, PAP29, PLT2, AT1G44542, SAC3A, AT1G67300, MMD1, sks13, AT1G23650, UGT85A5, HGO, AT1G18550,
AT3G61960, AT3G04903, AT2G47640, AT4G32915, BIN2, AT4G33400, AT1G07100, ANK, AT1G53410, AT1G73470, AT5G01940, GLP6, AT5G60310, AT3G14250, AT5G22200, ARA1, MAP70-4, AT3G18880, MEE53, AT5G27930, AT4G17390, UNE6, AT3G44630, AT5G11400, PMSR2,
AT5G49900, AT5G27950, AT1G21740, PPa6, AT4G07990, AT3G09000, RABB1a, KCS16, TPR9, MUG1, AGO3, AT2G48075, AT5G59940, AT5G14350, AT5G17950, AT3G56010, ARV2, ARF1A1C, EMB2762, bZIP19, AT1G68350, AT3G17100, AT4G34215, MIR843, PWD,
TRFL1, GRF3, AT5G37840, AT3G15630, AT1G58242, AT3G27570, AT5G43590, AT3G49510, AT2G22425, AT3G24420, PP2A-2, AT5G39230, UGT73B2, AT3G61980, AT1G43300, AT5G54450, AT1G47980, IAA2, AT4G34035, AT1G23220, AT1G20890, AT3G08870, VHA-E2, WUS, ASY2,
CHX14, GATL5, AT4G13885, AT4G31430, AT3G14040, UCC2, AT4G19829, AT2G20500, AT3G58520, AT5G37240, AT3G07300, AT1G74240, AT4G24860, AT1G11390, AT2G04041, AT5G17540, PIPK11, AT2G24130, AT2G26450, AT1G32680, AT1G72950, AT5G47830, HAF01, HA6, AGL79,
NIP3;1, PLC9, PHB, AT5G52820, HB26, AT5G46580, PGRL1B, LAS1, AT2G39590, AT2G20050, ARAC9, RAB8C, EDA7, AT1G78110, PYL4, AT1G12030, AT5G53590, AT1G24570, CASP1, AT1G20130, AT3G52470, AT2G34380, AT4G24810, AT5G47660, WOX8,
AT4G33320, AT1G02770, AT5G17010, EXL6, AT2G24160, AT4G12650, AT1G03660, AT3G10120, AT2G41930, AT3G44410, AT2G45340, AT1G76330, AT2G19120, RLP33, EMB2788, LUL3, AT2G42060, AT1G07200, AT3G18773, AT2G30700, AT5G25422, AT4G11730, UXS5, AT1G31485, AT5G63410,
PUB15, AT2G31460, AT1G08240, AT4G13540, GATL4, UBP14, AT3G50350, EIF4G, AT1G35545, AT2G16670, AT3G14431, AT3G21790, AT5G49750, CR4, AT3G02030, PRP3, LPP4, AT5G58920, SCAMP3, AT5G65580, IND, AT5G19880, AT3G43583, ABCC11, COL4,
AT5G14940, JAZ5, 5PTASE13, AT2G18360, AT3G23170, AT5G38210, AT1G61000, AT5G57970, MIR858a, FBH2, ESC, AT4G16563, AT3G58080, AT4G02200, ATL3, AT5G55800, AT5G57760, UMAMIT4, AT1G68080, ZTL, AT5G35601, AT3G61198, AT3G18777, ALDH3H1, AT2G22150,
AT1G05020, AT1G55270, CCD1, AT3G03990, AT3G10845, AT3G15120, DGL1, NF-YA8, AT5G12240, AT1G16950, AT3G56275, RD19, UNE16, AT4G16970, AT4G00905, AT5G59900, CYP38, AT3G50376, AT3G48650, AT4G31110, PUM15, UBP6, DMS11, AT3G52690, AT1G36210,
AT5G01130, AT3G55550, PAP26, MYB69, AT5G26330, AT3G45530, SRF7, RACK1B_AT, SWEET8, XRN3, RLT2, AT4G22214, EMB2730, AT3G45755, AT1G77060, AT1G01930, AT2G27710, AT5G52690, AT3G05936, AT5G14890, AT2G13422, AT1G11930, AT5G51980, AT1G30340, MGT5,
AT1G29380, AT3G09032, AT3G45080, AT5G40410, OSB3, AT4G29680, AT1G14345, AT1G69910, AT1G72340, AT1G52700, ABCF4, CYP705A3, AT4G30100, AT2G12670, TO1, GTE8, AT1G47565, LCR12, MIR171c, AT5G40910, AT5G29624, AT5G38870, AT5G06700, CRT1a, AT5G22280,
AT2G06090, AT3G06545, AT5G45060, AT5G59020, AT1G54215, emb1703, AT1G05520, AT2G37035, LAP1, AT1G70220, AT1G01640, AT1G70740, ABCC10, AT2G39445, AT2G07420, ETL1, CSLA01, PAL1, AT1G22767, AAE18, AHP4, NADP-ME4, AT2G38150, ABA4, NIG,
AT5G66658, COI1, NET2B, AT5G49465, AT1G64628, AT3G62350, AT4G23870, AT4G31060, TRM10, AT1G52870, CPC, AAE1, AT1G76170, PHV, CKX7, AT1G35870, DJ1D, GEX1, AT4G13215, AT4G28088, DIC2, UCC1, AT2G14045, ZFN1, UMAMIT37,
FC2, RE2, AT1G56480, CKS1, AT5G45440, SVR1, AT4G00810, AT2G35050, AT1G24159, NdhM, RRP45a, WIP2, AT3G20541, AT1G49570, QPT, SKIP16, AT3G26860, AT3G11300, AT5G07420, AT4G36660, AT2G30310, AAPT2, scpl16, AT5G28415, AT5G22080,
AT4G22785, AT1G19115, AT1G62480, LAC5, AT5G58210, AT5G03610, FDH, AT1G55175, AT1G72070, AT3G21805, AT5G15080, FLA7, GTL1, AT2G43740, AT1G44920, EMB2813, AT2G45730, AT4G00315, AT3G43652, AT1G36225, emb1417, CPN60B, AOX1C, EIF3G2, AT2G33360,
HAB2, LBA1, AT3G61390, TPP, AT3G10260, PMH2, AT3G24850, YLS2, AT5G67411, AT2G43320, AT4G19390, AT1G61750, AT5G35890, AT1G21610, AT5G49138, CYP79C2, STT3A, AT1G50140, AT5G42120, HSFA9, AT1G65090, AT2G41473, MIR447b, AT1G53210, OEP80,
SHOT1, AT3G27325, G3Pp3, AT1G50970, ERF71, AT5G41720, AT2G20380, AT4G28260, ARPC3, TLP18.3, AT2G37900, AT2G24834, ATHM2, AT3G11960, AT1G53620, AT1G33080, AT3G30722, APM1, SHS1, EDA30, AT1G02810, AT2G01720, PARVUS, MYB107, AT3G42713,
ULI3, CYCJ18, AT4G20095, NiaP, AT1G67920, AT5G01670, AT2G42150, AT2G38365, AT1G68140, BBX28, APC6, AT5G13100, AT5G23390, CCT, AT5G20370, AT3G06620, AT1G55040, FAAH, POD1, AT2G05920, FUT4, AT2G37960, HAI2, TBL2, AT1G60200,
AT2G31902, AT2G06170, AT1G08160, AT2G17590, AT5G07600, AT1G26771, APG2, AT5G47818, SETH5, AT5G17040, AT2G01410, SD2-5, XDH1, RBL1, AT4G33180, RLP55, AT3G49900, emb1211, AT1G05370, AT2G04510, AT1G66820, AT5G27760, AT2G27680, Phox2, AT2G13705,
AT1G72500, AT5G09820, AT2G38905, WRKY74, ACS4, RABA2c, AT3G08610, AT2G44530, AT1G75640, AT3G17130, SQE6, AT5G45350, AT1G15190, YSL7, AT1G34280, AT3G57570, AT2G27385, AT3G57160, AT3G03776, PAP21, AT2G10760, AT3G13760, MGP1, AT5G17650, AT1G18180,
AT2G04590, AT1G28350, AT4G37100, AT1G55440, WRKY46, PP2-A12, DEX1, AT4G05581, CYP71A16, AT2G22905, AT1G14170, ECT5, AT5G03930, AT5G38314, CIPK16, AT5G04600, AT4G16444, AT5G09225, RUXF, AT3G29180, CDS2, ABCF1, AT3G17261, MED9, ALB3,
AT4G18090, AT1G56300, CYP716A1, AT2G45023, PnsB3, AT2G32315, AT5G63490, AT2G14600, AT3G29153, GG1, AT3G25660, AT5G36925, AT2G36980, NIP2;1, RECQ4A, 4CL8, SULTR3;1, AT5G55560, SHM3, TSD2, ARLA1C, AIB, AT3G44093, AT2G41170, AT2G16610,
DD18, AT3G48860, AT5G46630, AT1G11360, REF4, AT3G26720, AT3G19400, NET2D, CPK16, AT2G22060, RD21A, ACA6, AT3G51110, AT4G02010, AT2G45360, ARO4, AT3G25270, ABCG15, AT5G50915, AT1G02260, GPAT7, AT1G51802, ESB1, AT3G16160, AT3G43291,
VAR3, AT4G30990, LAZ5, ILL3, AT4G00390, AT5G15690, FD1, AT1G72190, AT3G52640, AT2G03250, AT5G28237, AT3G22270, AT1G36395, IBS1, AT1G67020, EXO70H8, AT3G42837, AT2G32280, AT5G23430, AT5G04670, AT5G41320, AT2G28450, AT5G23850, AT4G08160, AT2G21200,
AT1G53600, AT1G16510, AT3G18230, AT1G04970, AT1G19110, AT1G10090, DOF2, BIO1, RBP1, AT1G72840, AT4G38781, AT4G22440, AAE7, AT1G20720, MBR1, AT1G34010, AT1G25420, AT1G05562, emb2004, AT2G25312, AT5G65380, AT4G36230, AT5G25615, CYP72A7, AT1G73430,
AT1G28590, AT4G20200, AT3G57785, AT3G28155, AT2G44430, AT5G52770, ckl4, AT1G50650, AT2G13590, AT5G09345, AT1G28410, AT1G68040, AT3G29572, AT1G34270, MAPKKK15, AT5G59460, AT1G73850, BTF3, CKL2, EIF4A-2, UMAMIT45, AT4G34140, WRKY10, AT5G27980, HSP18.2,
AT1G05340, PCK2, AT1G71000, AT4G08455, AT1G57660, AT4G33865, CCoAOMT1, AT5G60590, AT3G60670, AT1G75370, AT1G47395, AT3G46658, AT5G07940, AT1G67623, AT1G03103, AtPOT1a, PIT1, AT3G56350, AT2G29860, AT1G60330, AT3G12900, AT2G37070, AT2G38995, AT1G09750, PBRP,
DEG13, BLH5, LOG5, AT5G54000, DSEL, NP1, AT5G02550, AT1G58037, CYP77A9, PDE135, AT2G06480, RbcX2, LUG, EXPA15, AT5G41690, AT2G17070, SAR3, AT1G27135, AT3G11870, CLUB, CHX21, AT4G16045, BGLU47, AT1G65940, AT5G42490,
AT1G51670, AT4G19045, ATCSA-1, AT4G28160, TPR14, AT5G08680, ARO2, OVA5, AT4G14300, AT1G44760, AT4G03020, AT1G08315, EMB3136, CID6, AT5G16120, G3Pp4, AT5G43196, SADHU1-2, AT1G31660, AT5G01880, AT5G53588, GH9B16, GASA1, AT2G05950, TRFL2,
AT1G26270, AT3G23620, AGL86, AT4G25090, AT5G02540, GolS1, RHS17, AT5G41140, NPG1, AT5G55856, AT3G61678, MAN1, NFD6, AT5G49500, AT5G58330, AT5G39330, AT1G36078, AT1G54020, AT2G23370, CPUORF7, MYB62, LZF1, AT1G27090, MES16, AT4G12160,
AT3G13020, AT1G47570, AT1G22882, RPL3B, MYB43, AT2G21720, AT2G02960, EPS1, AT1G73390, AT1G67000, ML1, AT5G63700, CRT1, AT5G18900, PFK3, AT1G35735, AT5G62760, bZIP3, AL7, ROH1, LPPepsilon1, AT1G73110, AIR3, AT5G60022, ATX1,
AT1G12990, ECS1, EER4, AT2G27330, AT2G04400, VHA-A1, AT4G19925, AT1G73530, AT1G74820, AT5G16520, TIP5;1, emb2458, NAC014, MCM6, AT4G28070, RS40, AT2G11290, AT5G23360, AT1G29760, AT2G39610, HB34, TCP2, AT5G47490, CPSF30, TIP3;1,
AT5G18590, AT2G16895, AT4G10620, AT2G16140, WPP3, AT5G18190, AT1G16630, AT1G26170, TRM14, AT3G01760, AT3G48800, AT4G31790, AT1G76570, RRA3, AT2G38660, AT3G44510, AT3G03590, AT5G54150, AT5G59210, LDOX, AT1G62030, AT4G19130, AT2G42190, ERA1, AT1G22290,
MMP, AT1G73920, CYP77B1, AT1G70518, AT5G11027, AT1G27461, MS1, AT4G16010, CYP79C1, cPT5, CPSF73-II, AT1G75600, AT1G78095, AT1G19835, TPL, AT4G30330, GSTF4, AT3G04470, AT5G49690, AT3G06130, AT2G17600, TRM23, AT5G26160, AT5G03380, AT3G06200,
AMY2, AT5G43755, AT1G17285, OLEO3, AT1G52000, ATHB13, AT3G24120, AT2G40120, SP1L4, AT5G63180, AT5G20670, AT4G31030, GRV2, AT2G43700, CYP71B14, AT5G05310, PIRL2, AT1G75388, NG1, AT2G29670, AT5G24000, FHL, AT3G59415, AT1G31050, AT4G20030,
AT4G24710, emb2738, AT3G19940, ADK2, ATX2, AT1G73210, AT5G40690, AT3G51057, CBL3, CYP77A4, AT2G25730, AT1G48510, HSP101, AT5G59490, AT3G10320, AT1G02110, bZIP48, AT5G13181, AT3G50590, AT4G33810, AT2G40600, MIR867, AT1G62863, COBL8, AT1G66890,
AT1G06380, c-NAD-MDH2, AT5G39010, AT5G07710, AT3G46382, AT5G01015, AT3G30714, TOC132, LBD39, AT4G36010, TBL3, AT3G24840, HCEF1, EICBP.B, AT4G24015, TOM1, PGA4, AT2G25697, AT5G59260, AT1G51560, AT5G25850, PRS, PP2CA, ZFP5, GL2,
AT3G29725, PP5.2, AT1G49010, AT3G20015, AT2G24800, PRMT1A, AT5G53620, LYK5, AT2G24545, AT3G10240, AT5G55660, AT5G58370, AT2G04031, AT2G16250, AT1G33290, AT1G68630, CNGC14, OSB4, LSU3, AT3G45620, BON2, AT5G07610, AT4G28460, AT4G15955, NAC010,
ADF1, AGL20, AT2G27775, Phox4, emb2411, AT3G43546, GAPA-2, STN8, AGD1, AT2G29628, AT4G16355, AT4G10300, AT5G25230, DEG7, mtLPD1, AT4G17000, AT1G46192, AT1G12490, AT1G28120, HMGS, AT3G25725, FY, ABCG39, AT1G24267, AT3G62070,
DER2.2, AT1G57690, LOG8, SWI3C, BSU1, AT5G14580, AT1G62290, LYM2, AT1G58110, AT3G18790, PDIL1-2, AT1G79990, AT3G45430, AT3G29781, PSAD-1, AT3G01015, AT1G08590, AT3G15534, ARFB1C, AT1G05430, PP2-A10, AIG1, CSI1, AT4G14905, DOT4,
CSLC6, AT3G08530, AT5G24870, AT1G48912, GRP9, AT1G10530, AT3G18870, AT3G49410, AT2G04033, AT2G21680, ckl8, FAD6, AT5G57790, SUVH1, APT4, ENDO4, AT5G53440, AT4G05430, AT4G08151, FAF3, AT4G39795, KRP6, AT2G03972, emb1967, ST2B,
SOS2, AT4G15160, AT5G56770, AT3G49796, AT5G67620, AT3G51140, OFP13, AT4G39160, SEC10, scpl10, AT4G16807, APL2, AT5G26250, MKS1, IMPA-6, SON1, ERD2, ABCC8, AT5G14610, AT1G56020, AT5G37570, RABA3, AT1G52211, AT3G06780, AT1G05650,
AT3G28420, AT5G31092, AT4G10390, DFR, ATPC1, VTI13, AT4G02940, ATL5, MYB49, AT4G32785, SBT5.4, AT1G21330, PUM21, NIP5;1, PME3, ALDH11A3, AT1G52615, AT3G20350, AT1G76460, AT4G27250, ASG1, AT5G07475, AT1G76590, GRP2B, AT2G41640,
AtS40-3, AT1G10340, BKI1, AT2G38710, AT4G24160, AT3G25495, bZIP2, AT3G09320, HEMG2, AT5G56990, AT4G05160, LIL3:2, BGLU31, AT3G63380, GTR1, AT4G29410, KEA3, SNOR108, AT1G19060, AT2G34450, AT5G18430, GAF1, AT4G19470, AT3G53810, AT1G48280,
AT1G14640, IAA11, AT5G44390, AT1G49350, SUMO1, AT4G27620, AT4G02580, RPT3, ENODL1, AT4G10630, AT3G51620, AT2G33705, AT3G59000, AHL1, B160, AT5G27810, CKX2, AT5G61360, AT2G14000, AT1G13390, AT5G27800, PA200, AT1G72270, LAX1, ABCI20,
RHA3B, AT1G63880, AT5G22310, AT3G45220, PUB54, AT1G30795, ASP3, AT1G62301, XT2, AT2G25150, CCT1, AT1G49210, AT1G23530, AT2G07210, AT5G06610, AT3G49190, WAV2, AT1G06470, AT5G16240, TRX-M4, RPL5B, PAP9, AT4G10550, EXPA1, AT3G08520,
NEDD1, RLP2, AT5G16110, AT1G49990, MYB117, SRS5, AT2G27560, RHD6, AT5G08660, ELF6, AT5G42150, BRG2, SPIK, AT3G48515, AT5G10130, AT1G18760, AT4G18335, AT2G22760, CPK33, AT3G31915, HDA9, AT1G32760, AT1G10110, ACR6, AT4G28410,
AT3G60790, AT5G11650, AT5G23550, AT3G57250, AT5G51812, AT4G14390, RBOH F, AT1G49610, AT1G23205, AT4G16095, AT4G36770, PHR1, TBL34, AT2G02750, AT5G47180, PRIN2, AT3G50090, UCP5, RA-5, AT1G59660, AT5G35800, AT5G40270, AT1G63660, RTM2, HERK2,
VSR2, AT5G28845, AT5G28996, AT3G19410, AT3G21710, AT4G34600, CRF12, AT3G48185, AT5G66820, AT1G19340, AT5G42655, AT2G05801, GCH, AT5G60750, PMSR4, AT5G35860, OFP17, AT4G14650, AT1G04990, AT3G16010, AT2G03390, AT3G54440, AT5G66600, AT3G59650, AT3G13227,
AT1G30455, AT4G23580, AT1G10390, AT1G68820, AT1G53420, AT4G33160, ALN, AT1G29630, AT2G25190, HSP81-2, AT4G08995, AT5G17000, EXO70H7, AT4G11521, AT3G16590, COL5, MEE15, AT5G08360, EXPA18, SYP61, AT2G43180, FOP1, AT4G25600, TCP3, AST91,
SBT4.12, SADHU5-2, AT2G12960, AT2G17970, CNGC19, EMB3120, WRKY2, AT2G35170, AT3G18250, CRK15, AT4G31320, SAUR21, AT3G30790, AT3G15470, AT1G75400, AT4G08310, AT3G30805, AT4G10140, GPX2, UMAMIT29, AT2G05500, SCL30, NAC088, ASIL1, MEF22,
AT1G45170, GDU3, RDUF1, AT3G61723, PUB12, AT5G52660, AT1G06330, APC10, AT3G05730, HYP1, ACT7, AGL36, AT2G27285, AT2G16840, AT4G05620, AT4G18100, TPPD, AT3G06070, ZF3, SULA, KCS10, AT4G11393, ASP1, AT4G14170, AT5G10980,
AT1G60590, ARG1, SNAP33, AT1G69110, AT2G25964, SPT1, AT3G22430, ABCG19, AT2G20298, AT1G23980, AT1G51930, AT3G45560, AT1G50100, KPL, FUT2, AT4G14315, AT1G08950, AT3G32036, IAA28, AT1G07270, ERO1, KASI, AT3G42200, AT1G69980, AT5G12850,
RLP1, AT3G54270, SDD1, HSP70, AT1G32710, NF-YA1, PIL6, AT4G22320, AT1G80130, AT1G15002, PYL1, CSLC5, AT3G09450, AT1G60770, AT1G68710, AT5G39430, AT1G29360, XK-1, AT2G45300, AT2G41225, TED4, AT3G06880, AT2G36370, AT2G14870, AT5G26200,
AT1G78265, AT4G14060, AT1G05310, ZFHD1, CRN, AT3G13610, AT5G60000, AT3G13630, OBF5, HEN4, FRO3, AT2G36220, AT3G50810, AT3G04000, PLIM2c, RPS2, AT3G01250, emb1273, AT1G43835, OTP81, AT3G29070, PSAT1, AT1G07730, AT3G18280, AT3G57790,
PTR4, AT1G13448, AT2G38823, AT3G54000, RPSAb, AT3G44605, AGP2, NPQ7, AT4G29420, AT3G22183, AT5G50830, FLS6, ARF17, NAC103, PUB43, AT1G30260, AT4G01985, AT1G49230, AT1G20370, AT3G13310, AT3G54240, BNQ2, SPL2, AT1G05550, THAS1,
AT5G04170, OTP70, LCR4, AT3G16710, AT3G46490, AT4G02480, AT1G64240, AT2G06845, LFR, AT1G63835, AT4G23590, AT1G74360, AT2G26970, AT2G43140, AT5G32460, AT4G12740, emb1427, EMB2763, AT2G32110, AT2G46170, AT4G13445, AT1G24010, NHX1, AT1G64470, AT4G05505,
AT3G43690, AT1G27285, AT1G30050, SWEET9, AT4G01490, GOX3, AT1G75295, AT2G28600, AT2G04035, UBC33, AT4G21640, AT4G26450, AT5G38950, AT2G44780, AT5G60370, AT3G52742, BAG3, AT4G20190, AT4G18180, AT2G42550, AT4G16830, AT5G11960, PERK12, AT3G09990, CRS1,
AT1G76800, CIB1, GLN1;4, AT2G19550, RTL2, AT3G07210, SPT, CDF3, ARSK1, NHX3, OBP3, AT4G04600, AT1G08870, AT1G51085, FBW2, AT2G36340, AT5G24070, AT1G20800, AT1G01540, PAS2, AT1G72140, AT4G01455, AT2G32235, WRKY14, RHD1,
AT3G53270, AT2G39410, MES11, AT1G12845, TAFII15, RALFL24, AT4G29070, AT4G14805, AGL95, AT2G21340, AGL12, NAP1;4, MCCA, CYP86C2, SCAMP5, UGT74B1, AT4G27380, AT1G42700, AT1G63295, AT5G53780, ELF3, PNT1, AT2G19380, NdhL, AT4G31230,
AT2G21550, IP5PI, GLX2-4, CHIL, AT4G06568, GATA5, AT1G60000, AGO2, AT3G29410, ABCB27, AT4G22870, CYP714A2, AT1G30200, ASN1, TBL25, AT1G44990, PA2, AT4G33910, AT3G30841, IRT3, NUDT20, AT1G14650, BAM2, AT5G28850, ATRPAC42,
AT3G06670, AT3G50300, ING2, GLR1.3, AT5G23350, RLP15, ABCG14, AT4G17690, AT5G10540, AT5G41680, AT3G02160, AT1G11330, AT4G07452, LAC10, AT4G19160, AT2G18890, CYP79A3P, LSH9, SPPA, AT3G46280, AT5G53680, MIR156g, PLA2-DELTA, AT2G03110, AT2G36360,
AT4G16745, HSFB4, PARG2, AT1G02380, AT5G37940, AT1G15790, SAD2, PEPR2, AT4G08270, ABI4, AT2G01080, CYP96A5, AT5G22670, AT1G54730, AT5G01225, AT2G22880, AUF1, AT3G25400, AT4G13220, KCS17, EXO70D1, AT4G27560, UGT71B6, AT1G62680, AT4G38020,
SVR3, AT4G08115, SHN1, LBD16, ARK2, MIR426, POB1, PTB1, PnsB5, BSK2, AT3G63290, STI, ICME-LIKE1, AT4G31830, SULTR1;2, AT3G07940, AT1G03940, ATRZ-1A, SLAH1, AT2G19910, RUB3, AT3G45790, RCA, AT3G50030, AT2G17410,
PDF1.3, AT5G47600, AT1G09440, AT5G40700, AT1G75880, AT5G62370, AT4G14746, AT2G24530, AT1G65080, MUB2, BZIP27, ACS9, AT5G39471, AT2G29020, AT4G32370, MPPBETA, AT3G24000, AT4G02410, AT1G15740, AT2G43220, AT4G26055, AT5G60335, AT2G36720, AT3G56300, AT4G24130,
AT1G62420, PHO2, AT4G22240, AT1G35220, NDA2, AT1G16830, MYB3, FTSZ2-2, AT2G35345, AT2G05150, AT3G23060, AT1G70380, AT1G48360, ENO1, AT4G26020, WRKY31, AT2G28960, AT5G21050, AT1G29430, CYP707A4, AT5G37381, TDP1, AT2G46420, HB-3, AT3G62270,
AGL81, TDR1, TIC110, AT4G19985, AT3G43175, AT5G26350, AT2G14190, AT5G22400, AT3G52460, AT2G32000, RL4, AT4G08895, AT5G15140, AT5G61350, HSD2, AT1G67480, AT4G09970, AT5G21060, AT5G64790, AT1G26620, AT5G37250, AT2G18860, INT1, iqd8, AT5G14360,
SDG11, PDX1.2, MGT7, AT1G65920, AT2G28060, UGT72E3, HMGB5, AT5G08540, AT3G43315, AT3G07270, AT2G39240, AT1G75580, AT4G16267, BGAL5, ATSTE14B, AT3G29310, MEE32, DMS3, AT5G25920, DCAF1, TOC1, AT5G39970, AT5G09430, AT5G65760, CCR1
